GO term: positive regulation of epidermal growth factor receptor signaling pathway
Species: Drosophila melanogaster
Database: Gene Ontology annotations
Description: Any process that activates or increases the frequency, rate or extent of epidermal growth factor receptor signaling pathway activity.
Identifier: GO:0045742
Synonyms: positive regulation of EGF receptor signaling pathway; positive regulation of EGF receptor signalling pathway; positive regulation of EGFR signaling pathway; up regulation of epidermal growth factor receptor signaling pathway; up-regulation of epidermal growth factor receptor signaling pathway; upregulation of epidermal growth factor receptor signaling pathway
Parent terms: is a regulation of epidermal growth factor receptor signaling pathway; is a positive regulation of ERBB signaling pathway
Regulates: positively regulates epidermal growth factor receptor signaling pathway
Aspect: biological process
Evidence codes: IBA biological aspect of ancestor; IEA electronic annotation; IGI genetic interaction; IMP mutant phenotype

Genes annotated directly (19):
- Ama (Amalgam): involved in, IGI with Egfr, Pi3K92E PMID:32878945
- Csk (C-terminal Src kinase): involved in, IEA
- edl (ETS-domain lacking): involved in, IGI with aop PMID:15511639
- Fas2 (Fasciclin 2): involved in, IMP PMID:35666718; IMP PMID:39705210
- GEFmeso (Guanine nucleotide exchange factor in mesoderm): involved in, IMP PMID:34096503
- mir-7 (mir-7 stem loop): involved in, IMP PMID:16377567
- mir-998 (mir-998 stem loop): involved in, IGI with Egfr PMID:25058496; IGI with Cbl PMID:25058496
- mir-ban (bantam): involved in, IMP PMID:22445297
- mop (myopic): involved in, IGI with Ras85D PMID:18434417
- Rala (Ras-like protein A): involved in, IMP PMID:34096503
- RalGPS (Ral GEF with PH domain and SH3 binding motif): involved in, IMP PMID:34096503
- rau (rau): involved in, IGI with pnt PMID:24194583; IGI with sty PMID:24194583; IBA
- Rgl (Ral guanine nucleotide dissociation stimulator-like): involved in, IMP PMID:34096503
- Socs44A (Suppressor of Cytokine Signaling at 44A): involved in, IGI with Sos PMID:15488148; IGI with Ras85D PMID:15488148; IGI with Egfr PMID:15488148; IGI with aos PMID:15488148
- Src42A (Src oncogene at 42A): involved in, IMP PMID:15660123; IEA
- Src64B (Src oncogene at 64B): involved in, IGI with Egfr PMID:18494562; IEA
- step (steppke): involved in, IMP PMID:23549788
- Usp47 (Ubiquitin specific protease 47): involved in, IMP PMID:27552662
- Vps4 (Vacuolar protein sorting 4): involved in, IGI with Ras85D PMID:25790850; IGI with Egfr PMID:25790850; IGI with rho PMID:25790850; IGI with spi PMID:25790850; 1 more
